PMC7614775-EMS178742-supplement-Proteomics Table 1.pdf-262-ZNF512B ZNF512B
Homo sapiens, Enrichr library Rummagene transcription factors

Study: PMC7614775
Set type: gene sets mined from supplementary tables of open-access papers
Resource: https://rummagene.com/

Genes (52):
- AKAP8 (A-kinase anchoring protein 8)
- ANKFY1 (ankyrin repeat and FYVE domain containing 1)
- BACH2 (BACH transcriptional regulator 2)
- BANF1 (barrier to autointegration nuclear assembly factor 1)
- BCL6 (BCL6 transcription repressor)
- BCR (BCR activator of RhoGEF and GTPase)
- BOD1L1 (biorientation of chromosomes in cell division 1 like 1)
- CDKN1B (cyclin dependent kinase inhibitor 1B)
- CIAPIN1 (cytokine induced apoptosis inhibitor 1)
- CMSS1 (cms1 ribosomal small subunit homolog)
- CTSW (cathepsin W)
- CYTIP (cytohesin 1 interacting protein)
- DCUN1D1 (defective in cullin neddylation 1 domain containing 1)
- DEK (DEK proto-oncogene)
- ERO1A (endoplasmic reticulum oxidoreductase 1 alpha)
- ESD (esterase D)
- ETFB (electron transfer flavoprotein subunit beta)
- GATAD2B (GATA zinc finger domain containing 2B)
- GTF3C1 (general transcription factor IIIC subunit 1)
- HECTD1 (HECT domain E3 ubiquitin protein ligase 1)
- IMPDH2 (inosine monophosphate dehydrogenase 2)
- ITGB2 (integrin subunit beta 2)
- ITPK1 (inositol-tetrakisphosphate 1-kinase)
- KSR1 (kinase suppressor of ras 1)
- MAP3K7 (mitogen-activated protein kinase kinase kinase 7)
- NAB2 (NGFI-A binding protein 2)
- NPAT (nuclear protein, coactivator of histone transcription)
- NR3C1 (nuclear receptor subfamily 3 group C member 1)
- NUP54 (nucleoporin 54)
- PLCB2 (phospholipase C beta 2)
- PLIN3 (perilipin 3)
- RANBP3 (RAN binding protein 3)
- RCCD1 (RCC1 domain containing 1)
- RIGI (RNA sensor RIG-I)
- RNF213 (ring finger protein 213)
- RNF31 (ring finger protein 31)
- RPS6KC1 (ribosomal protein S6 kinase C1)
- SELENOW (selenoprotein W)
- SMCR8 (SMCR8-C9orf72 complex subunit)
- TBC1D2B (TBC1 domain family member 2B)
- TCF25 (TCF25 ribosome quality control complex subunit)
- TGFB1 (transforming growth factor beta 1)
- TJAP1 (tight junction associated protein 1)
- TXNRD1 (thioredoxin reductase 1)
- TXNRD2 (thioredoxin reductase 2)
- UCKL1 (uridine-cytidine kinase 1 like 1)
- USP16 (ubiquitin specific peptidase 16)
- XPO4 (exportin 4)
- ZMYM4 (zinc finger MYM-type containing 4)
- ZNF407 (zinc finger protein 407)
- ZNF628 (zinc finger protein 628)
- ZYX (zyxin)
